Organism: Homo sapiens
Source: MSigDB 2026.2.Hs, GO molecular function

Members (42):
ADH4, ADH5, ADH7, AKR1B1, AKR1B10, AKR1C3, AKR1C4, ALDH16A1, ALDH18A1, ALDH1A1, ALDH1A2, ALDH1A3, ALDH1B1, ALDH1L1, ALDH1L2, ALDH2, ALDH3A1, ALDH3A2, ALDH3B1, ALDH3B2, ALDH4A1, ALDH5A1, ALDH6A1, ALDH7A1, ALDH8A1,
ALDH9A1, AOX1, BCKDHA, BCKDHB, DHTKD1, FAR1, FAR2, GAPDH, GAPDHS, HAO1, HSD17B13, OGDH, OGDHL, PDHA1, PDHA2, PDHB, RDH11

Set: GOMF_OXIDOREDUCTASE_ACTIVITY_ACTING_ON_THE_ALDEHYDE_OR_OXO_GROUP_OF_DONORS
oxidoreductase activity, acting on the aldehyde or oxo group of donors
Exact source: GO:0016903
